Organism: Homo sapiens
Source: DGIdb

Targets (7):
- ARID1A (AT-rich interaction domain 1A): JAX-CKB
- EZH2 (enhancer of zeste 2 polycomb repressive complex 2 subunit): inhibitor; CGI, CIViC, GuideToPharmacology, OncoKB, TTD
- FLT3 (fms related receptor tyrosine kinase 3): JAX-CKB
- IDH1 (isocitrate dehydrogenase (NADP(+)) 1): JAX-CKB
- KDM6A (lysine demethylase 6A): OncoKB
- SMARCA4 (SWI/SNF related BAF chromatin remodeling complex subunit ATPase 4): CIViC
- SMARCB1 (SWI/SNF related BAF chromatin remodeling complex subunit B1): CIViC, OncoKB

Compound: TAZEMETOSTAT
